Organism: Homo sapiens
Source: Enrichr library Jensen TISSUES
Set type: genes or proteins expressed in a tissue or cell type
Resource: http://tissues.jensenlab.org/

Genes (9):
- MMP23B (matrix metallopeptidase 23B)
- TP53 (tumor protein p53)
- HCN2 (hyperpolarization activated cyclic nucleotide gated potassium and sodium channel 2)
- CA9 (carbonic anhydrase 9)
- NDRG1 (N-myc downstream regulated 1)
- SC5D (sterol-C5-desaturase)
- RAD50 (RAD50 double strand break repair protein)
- CYP4F22 (cytochrome P450 family 4 subfamily F member 22)
- MMP21 (matrix metallopeptidase 21)

Set: GaMG_cell
